Organism: Macaca mulatta
Source: Gene Ontology annotations
Aspect: molecular function
Evidence codes: IBA biological aspect of ancestor; IEA electronic annotation

Genes annotated directly (3):
- SAT2 (spermidine/spermine N1-acetyltransferase family member 2): enables, IBA; IEA
- NAT8: enables, IBA; IEA
- NAT14: enables, IBA; IEA

Genes annotated directly: enables, IEA (8):
SMARCE1, NAA80, SAT1, KAT2B, NAT10, ESCO1, NAA10, NAT9

Further genes annotated to more specific terms (45):
POMK, ATAT1, TAF1L, NAT2, PHF10, KAT5, JADE1, NAA30, CREBBP, ING3, NAA50, NAA11, TAF1, ESCO2, BRD1, NAA20, MEAF6, EP300, KAT7, MCM3AP, NAT1, GTF3C4, SATL1, TAF10, NAA40,
ATF2, NCOA3, HAT1, NAA60, KAT2A, LOC106995435, KAT8, ING4, G7N316, USP22, KAT6B, CLOCK, NCOA1, BRPF1, KAT6A, GNPNAT1, CDY, AANAT, GTF2B, BRPF3

GO term: N-acetyltransferase activity
Catalysis of the transfer of an acetyl group to a nitrogen atom on the acceptor molecule.
Identifier: GO:0008080
Parent terms: is a acetyltransferase activity
Child terms with annotated genes: aralkylamine N-acetyltransferase activity (2); arylamine N-acetyltransferase activity (3); diamine N-acetyltransferase activity (4); glucosamine 6-phosphate N-acetyltransferase activity (1); heparan-alpha-glucosaminide N-acetyltransferase activity (1); protein N-acetyltransferase activity (45); tRNA cytidine N4-acetyltransferase activity (1); mRNA cytidine N-acetyltransferase activity (1); 18S rRNA cytidine N-acetyltransferase activity (1)
